# ZNF576 (zinc finger protein 576)

Organism: Homo sapiens
Source: ChEA3 tissue library, lymphatic
Content: genes co-expressed with the factor in samples of this tissue

Co-expressed genes (300):
CHURC1-FNTB, RABEPK, DRC10, UQCR10, NOP10, PCYT1B, COX7A2, LENG1, EFHB, SYT5, CTD-2369P2.10, TEX264, EIF1, TNNT2, MAP1LC3C, ASIP, PMF1-BGLAP, TMEM59, SPMIP6, RPL28, WASHC3, NTHL1, RP11-730G20.2, ATOX1, AQP11,
EPO, RP11-578F21.6, RP5-874C20.8, RP11-497J7.2, BOLA3, PFN4, HAUS8, INMT-MINDY4, TH, DEFB124, S100A6, AIMP1, PABPN1L, SPA17, MYL2, ZNF833P, RP11-146E13.5, RASGEF1C, SPIN2A, AC002985.3, C3, PRDX5, CABYR, PPIB, RP11-296A16.1,
GET3, SUGP1, PSME1, UQCC3, ARPC4-TTLL3, LRRC23, THOC5, SLC4A1AP, FGF16, CCDC124, HYLS1, RNF167, AMPD1, RP11-793H13.10, DALRD3, IGLV8-61, RBM34, IGHV5-51, OCEL1, PGC, FRMPD4, SYN1, CTD-2192J16.17, LOC102724594, NDUFA3,
PSMC3IP, DOC2A, GPX4, RP11-286N22.8, HCN2, C1orf50, KLHL30, SLN, THYN1, RPS16, RABAC1, PRPH, GLYATL2, ATP5MF-PTCD1, WDR83, RNF25, TRAV16, POLB, MTIF3, TFPT, CCDC167, RNF130, PTS, TREM2, GAL3ST1,
AUP1, NAE1, TNNI1, SPAG7, ACOXL, TSLIG1, S100A9, OPTN, BST2, DCTN2, TRAPPC1, ILDR1, MAGOH, MKX, TIMM13, PRMT1, GFAP, EIF2B3, LRRC56, PSMD9, MISO1, C11orf52, COL28A1, TTYH1, LA16C-60H5.7,
AC007192.4, FCN3, NSMCE2, MRPS22, RARRES2, TMEM219, FAIM2, NHEJ1, PTPRN, UBE2M, MAPRE3, MRPL53, C12orf43, VASP, TRAF3IP2, PSD, SPSB4, MCF2, CFAP46, GRIK5, CD81, MILR1, SNX15, PDRG1, ARMC9,
IRX6, CNGB1, STX4, ETFDH, NCAPH2, LYG1, NRBP1, MIER1, RP11-343C2.11, SNRPD2, POP5, EBF3, RTF2, CDKN3, LXN, PPP1R3F, THPO, ENOX1, RAB2A, LGALS12, RP11-762I7.5, DNAJC17, UQCRC1, MIR1199, DHDDS,
SDF2L1, ARPC5L, MRPL47, TBC1D7, ZNF143, PCGF1, KCNQ4, FAM131A, GRIN2C, PGLS, ING4, HFM1, ZNF34, TMCO6, MFGE8, ECSIT, RP1-130H16.18, USP39, PMM1, LAMTOR2, TMEM38A, KCNK2, ILKAP, TRIM63, RASL10B,
STMN2, HTATIP2, MYF6, MRPS10, ZNF622, GCHFR, PEX14, SLC25A3, ANKS1B, DNTTIP1, ANKZF1, TCF23, BEX1, SPAG4, TRNAU1AP, COPE, HS3ST2, TYROBP, SGSM3, UNC45B, TMEM147, NUDT6, GSTP1, CCDC159, ZFP37,
COLEC11, GFI1B, TMEM176B, BCKDHA, TDRD3, ASB9, BSPRY, RAD51C, AGMO, NUPR1, ANXA11, TUFM, TRAV8-2, GLRX3, PSMB2, DDX41, CIDECP1, ZFP91-CNTF, DERL1, UBE2F, C7, XPNPEP2, CECR2, EIF2D, OSMR,
BCCIP, GKAP1, ZNF414, TNNI2, ACAP1, EFNA3, RXFP1, IFT27, PSMB7, CREB3, MON1A, MAP7D1, COPS6, THOC6, HDDC2, HPGDS, FKBP7, MARK4, TMEM138, CLNS1A, IMP4, CRELD2, HTRA2, BEGAIN, DDRGK1,
CHURC1, FBXO8, TRAPPC2L, TJAP1, ATP6V0C, CCDC154, RANGAP1, FSAF1, QPCTL, ADGRB3, TMEM255A, NUBPL, TIMM44, IFT81, SCAMP3, SELENOS, ATRIP, NEK11, SLC38A12, RP11-468E2.4, TRDN, RP3-369A17.6, SLC25A12, DNAAF11, ATP6AP2
